congenital disorder of deglycosylation
Drosophila melanogaster, Alliance of Genome Resources disease annotations

A carbohydrate metabolic disorder that is charactized mutations resulting in malfunction impacting the addition of glycans to proteins.

Identifier: DOID:0060991
Synonyms: congenital disorders of deglycosylation
Parent terms: is a carbohydrate metabolic disorder
Child terms with annotated genes: congenital disorder of deglycosylation 1 (1)
Evidence codes: IEA electronic annotation

Associated genes (1):
- Pngl (PNGase-like): implicated via orthology, IEA based on ngly1 (Dre)
